# ZNF770 (zinc finger protein 770) (part 1 of 3)

Organism: Homo sapiens
Source: GTRD 20.06
Method: at least one ChIP-seq meta-cluster of the factor in the promoter, -1000 to +100 bp from the transcription start site

Bound genes (8630):
A1BG, A2MP1, AAAS, AACS, AADAT, AAGAB, AAK1, AAR2, AARS2, AASDHPPT, AASS, AATBC, ABCA11P, ABCA5, ABCA7, ABCB10, ABCB4, ABCB8, ABCB9, ABCC3, ABCC8, ABCD1, ABCD3, ABCD4, ABCF3,
ABCG1, ABCG4, ABHD11, ABHD12, ABHD13, ABHD14A, ABHD14A-ACY1, ABHD14B, ABHD15, ABHD16A, ABHD17A, ABHD17B, ABHD17C, ABHD18, ABHD2, ABHD3, ABI1, ABI2, ABITRAM, ABL1, ABLIM1, ABLIM2, ABR, ABRAXAS1, ABRAXAS2,
ABTB2, ABTB3, AC001226.1, AC002310.2, AC002398.1, AC002465.1, AC002550.2, AC002551.1, AC003102.1, AC004080.4, AC004233.2, AC004241.4, AC004449.1, AC004477.3, AC004494.1, AC004754.1, AC004771.3, AC004771.4, AC004803.1, AC004825.2, AC004908.2, AC004908.3, AC005082.1, AC005089.1, AC005256.1,
AC005280.1, AC005306.1, AC005330.1, AC005332.4, AC005332.5, AC005332.6, AC005381.1, AC005392.1, AC005486.1, AC005519.1, AC005522.1, AC005523.2, AC005597.1, AC005606.1, AC005625.1, AC005696.1, AC005759.1, AC005779.1, AC005779.2, AC005828.5, AC005837.4, AC005840.2, AC005920.1, AC006026.3, AC006111.1,
AC006213.2, AC006435.1, AC006435.3, AC006581.2, AC007216.3, AC007608.2, AC007663.3, AC007679.1, AC008147.2, AC008406.3, AC008443.4, AC008572.1, AC008608.2, AC008635.1, AC008655.1, AC008667.3, AC008667.4, AC008669.1, AC008686.1, AC008738.3, AC008742.1, AC008743.1, AC008761.2, AC008763.1, AC008764.2,
AC008991.1, AC009041.3, AC009041.4, AC009093.4, AC009118.2, AC009120.2, AC009126.1, AC009269.5, AC009403.2, AC009495.3, AC009961.1, AC010198.1, AC010245.2, AC010247.2, AC010271.2, AC010273.3, AC010280.1, AC010319.3, AC010319.5, AC010335.1, AC010336.1, AC010487.3, AC010504.1, AC010519.1, AC010551.1,
AC010641.1, AC010735.2, AC010761.2, AC010761.6, AC010883.1, AC011120.1, AC011445.2, AC011462.4, AC011473.1, AC011479.2, AC011481.1, AC011495.2, AC011495.3, AC011498.1, AC011500.3, AC011511.3, AC011595.1, AC011816.2, AC011939.2, AC012073.1, AC012181.1, AC012307.1, AC012313.7, AC012317.1, AC012358.1,
AC012366.1, AC012645.4, AC013480.1, AC013565.3, AC015802.4, AC015849.2, AC015912.3, AC015923.1, AC016027.1, AC016394.2, AC016405.2, AC017104.3, AC018529.1, AC018553.2, AC018557.1, AC018653.3, AC018761.1, AC018809.2, AC019080.5, AC020656.1, AC020765.2, AC020891.1, AC020910.5, AC020913.3, AC020931.1,
AC020934.2, AC020978.3, AC020978.6, AC021188.1, AC021491.4, AC022079.2, AC022087.1, AC022098.4, AC022146.2, AC022167.1, AC022392.1, AC022509.3, AC022509.4, AC022929.2, AC023300.1, AC023632.5, AC023794.5, AC023983.1, AC023983.2, AC025165.5, AC025287.2, AC025423.1, AC025576.2, AC025754.1, AC025810.1,
AC026333.3, AC026356.2, AC026461.3, AC026471.1, AC026471.4, AC026691.1, AC026770.1, AC027279.2, AC032019.1, AC034102.3, AC034102.4, AC040170.1, AC040896.1, AC044849.1, AC061975.7, AC064801.1, AC064836.3, AC067750.1, AC067930.1, AC068234.3, AC068389.1, AC068580.1, AC068724.1, AC068768.1, AC068831.6,
AC068888.2, AC069148.1, AC069307.1, AC073314.1, AC073476.3, AC073508.3, AC073575.1, AC073651.1, AC073842.1, AC073912.2, AC074032.1, AC074138.1, AC078802.1, AC078846.1, AC078883.2, AC078929.1, AC079174.1, AC079209.2, AC079305.3, AC079336.3, AC079414.3, AC079921.2, AC080013.5, AC083843.2, AC084082.1,
AC084809.1, AC087623.2, AC087749.2, AC090517.2, AC090589.2, AC090607.5, AC090617.3, AC090826.2, AC090844.2, AC091045.1, AC091062.1, AC092067.1, AC092171.4, AC092811.1, AC092903.2, AC093503.2, AC093620.1, AC093734.1, AC093904.1, AC096536.2, AC096540.1, AC096772.1, AC097372.1, AC097639.1, AC098484.2,
AC098614.1, AC098850.2, AC098934.4, AC099508.1, AC099681.2, AC100778.1, AC100778.2, AC100778.3, AC100835.1, AC100861.2, AC103591.3, AC104170.2, AC104316.2, AC104564.2, AC104836.1, AC105105.4, AC106028.2, AC106037.3, AC106795.2, AC107375.1, AC107926.1, AC108134.3, AC108488.1, AC108727.1, AC109597.2,
AC110716.1, AC111170.1, AC112484.1, AC113361.1, AC114730.1, AC114814.1, AC115102.1, AC115989.1, AC116021.1, AC116351.2, AC116366.1, AC118553.1, AC120024.1, AC120036.4, AC121757.1, AC122129.2, AC124067.4, AC124944.1, AC125257.2, AC126696.1, AC127024.3, AC127024.4, AC130324.2, AC130324.3, AC130456.4,
AC133550.2, AC133550.3, AC134349.1, AC134682.1, AC135048.3, AC135050.5, AC136469.1, AC136624.1, AC137932.3, AC138207.4, AC138393.3, AC139493.2, AC139530.3, AC142472.1, AC145207.6, AC145285.3, AC147067.1, AC231533.1, AC239800.2, AC242426.2, AC242426.3, AC243654.3, AC244453.2, AC245014.1, AC245060.6,
AC245452.5, AC246785.3, ACAA1, ACAA2, ACACA, ACAD10, ACAD9, ACADL, ACAP1, ACAP3, ACAT1, ACBD3, ACBD4, ACD, ACE, ACHE, ACIN1, ACKR5, ACO1, ACO2, ACOT1, ACOT11, ACOT13, ACOT7, ACOT8,
ACOT9, ACOX1, ACOX3, ACP7, ACSF2, ACSL3, ACSL4, ACSS2, ACTA2, ACTG1, ACTG1P25, ACTN2, ACTR10, ACTR3B, ACTR6, ACVR1, ACVR1B, ACVR2A, ACVRL1, ACYP2, AD000671.3, ADA, ADAM10, ADAM15, ADAM19,
ADAM33, ADAM8, ADAM9, ADAMTS1, ADAMTS10, ADAMTS15, ADAMTS19, ADAMTS3, ADAMTS7P1, ADAMTS9, ADAMTSL1, ADAMTSL4, ADAP1, ADAP2, ADARB1, ADARB2, ADAT3, ADCK2, ADCY3, ADCY4, ADCY6, ADCY6-DT, ADCY7, ADCY9, ADCYAP1,
ADD1, ADD3, ADGRA1, ADGRA2, ADGRB2, ADGRE5, ADGRG6, ADGRL1-AS1, ADGRV1, ADH5, ADHFE1, ADI1, ADIPOR1, ADIPOR2, ADISSP, ADK, ADNP, ADO, ADORA2A, ADPGK-AS1, ADPRHL1, ADPRM, ADRB3, ADRM1, ADSL,
ADSS2, AEN, AF106564.1, AF129075.2, AF129408.1, AF287957.1, AFAP1, AFF3, AFF4, AFG1L, AFG2B, AFG3L1P, AGAP1, AGAP2, AGAP3, AGBL3, AGGF1, AGPAT1, AGPAT5, AGRN, AHCY, AHCYL2, AHDC1, AHI1, AHNAK,
AHNAK2, AHSA1, AIDA, AIF1, AIF1L, AIFM2, AIFM3, AIRE, AIRIM, AJ003147.2, AJUBA, AK2, AK4, AK6, AK9, AKAP1, AKAP13, AKAP14, AKAP2, AKAP7, AKAP8, AKAP8L, AKAP9, AKNAD1, AKT1,
AKT1S1, AKT2, AKT3, AKTIP, AL008635.1, AL008718.2, AL008721.2, AL020994.1, AL022315.1, AL022323.4, AL031665.2, AL031733.2, AL033528.2, AL034546.1, AL035420.1, AL035701.1, AL049536.1, AL049597.2, AL049629.1, AL049796.1, AL049840.3, AL049840.5, AL050343.3, AL050403.2, AL080276.2,
AL109811.4, AL110115.2, AL117332.1, AL117378.2, AL121583.1, AL121672.3, AL121761.1, AL132801.1, AL132857.1, AL133215.3, AL133481.1, AL133499.1, AL133551.1, AL136115.1, AL136115.2, AL136141.1, AL136221.1, AL136982.2, AL137060.3, AL137244.1, AL138762.1, AL138831.2, AL138895.1, AL138966.2, AL139035.1,
AL139099.1, AL139099.4, AL139118.1, AL139288.1, AL139350.1, AL139383.1, AL157400.3, AL157871.5, AL157932.1, AL157938.2, AL158152.2, AL158206.1, AL161638.1, AL161729.2, AL161937.1, AL162430.2, AL162741.1, AL353622.2, AL353708.1, AL353708.3, AL353771.1, AL354813.1, AL354861.3, AL354872.2, AL354892.1,
AL355001.2, AL355075.3, AL355112.1, AL355297.2, AL355312.2, AL355376.1, AL355994.3, AL356481.2, AL356488.2, AL356752.1, AL357078.1, AL358394.1, AL358781.1, AL358790.1, AL358933.1, AL359764.1, AL359878.1, AL360268.2, AL365181.4, AL391069.3, AL391095.3, AL391834.1, AL391834.2, AL392046.1, AL442128.2,
AL449266.1, AL451085.1, AL512604.3, AL590438.1, AL590644.1, AL590666.1, AL590714.1, AL591684.1, AL591845.1, AL592146.1, AL592494.2, AL596244.1, AL604028.1, AL627171.1, AL645608.2, AL645608.7, AL645608.8, AL645924.1, AL645941.1, AL662791.1, AL662797.1, AL691403.2, AL731563.2, AL731577.2, AL928654.2,
ALAD, ALAS1, ALDH16A1, ALDH1L1, ALDH2, ALDH3A2, ALDH3B1, ALDH7A1, ALDOA, ALG11, ALG1L9P, ALG9, ALKBH2, ALKBH4, ALKBH5, ALKBH6, ALOX12B, ALOX5, ALOXE3, ALS2, ALX4, ALYREF, AMACR, AMD1, AMFR,
AMN1, AMN1-AS1, AMOTL1, AMPD2, AMPD3, AMZ2, AMZ2P1, ANAPC16, ANAPC2, ANAPC4, ANAPC5, ANGEL1, ANGPTL4, ANK1, ANK3, ANKDD1A, ANKFY1, ANKLE2, ANKRA2, ANKRD10, ANKRD11-AS2, ANKRD11-DT, ANKRD12, ANKRD13B, ANKRD13C,
ANKRD13D, ANKRD16, ANKRD17, ANKRD18B, ANKRD19P, ANKRD2, ANKRD20A5P, ANKRD20A8P, ANKRD26, ANKRD29, ANKRD33, ANKRD33B, ANKRD40, ANKRD42, ANKRD42-DT, ANKRD50, ANKRD52, ANKRD54, ANKRD6, ANKS1B, ANKS3, ANKUB1, ANLN, ANO3, ANO4,
ANO6, ANO8, ANP32E, ANTXR2, ANTXRL, ANXA2, ANXA2R, ANXA4, ANXA7, ANXA9, AOAH, AOC1, AOPEP, AP000240.1, AP000911.1, AP000915.1, AP001107.5, AP001160.2, AP001178.1, AP001267.1, AP001267.2, AP001267.4, AP001437.1, AP001893.3, AP002893.1,
AP003119.3, AP003174.1, AP003392.4, AP003419.3, AP005131.4, AP005136.3, AP005137.2, AP005264.3, AP005329.2, AP006259.1, AP006545.1, AP006547.1, AP007216.2, AP1B1, AP1G2, AP1S3, AP2A2, AP2B1, AP3B1, AP3B2, AP3D1, AP3M1, AP3M2, AP3S2, AP4B1,
AP4M1, AP4S1, AP5S1, APAF1, APBA2, APBA3, APBB3, APC, APC2, APIP, APLN, APLP1, APLP2, APOBEC3D, APOC1, APOE, APOL2, APOLD1, APOM, APOO, APP, APPL2, APRT, AQP6, AQP7,
AQR, ARAP1, ARAP2, ARAP3, ARCN1, ARF1, ARF5, ARF6, ARFGAP1, ARFGAP3, ARFGEF2, ARFGEF3, ARFIP1, ARFRP1, ARHGAP17, ARHGAP19, ARHGAP22, ARHGAP24, ARHGAP26, ARHGAP27, ARHGAP4, ARHGAP40, ARHGAP44, ARHGAP44-AS1, ARHGAP45,
ARHGAP6, ARHGDIA, ARHGEF1, ARHGEF11, ARHGEF12, ARHGEF16, ARHGEF17, ARHGEF17-AS1, ARHGEF18, ARHGEF2, ARHGEF25, ARHGEF28, ARHGEF3, ARHGEF33, ARHGEF37, ARHGEF4, ARHGEF7, ARID1A, ARID1B, ARID2, ARID3A, ARID3B, ARID4A, ARID5A, ARID5B,
ARIH2, ARIH2OS, ARK2N, ARL10, ARL11, ARL2, ARL2-SNX15, ARL2BP, ARL4C, ARL4D, ARL5B, ARL5C, ARMC3, ARMC5, ARMC9, ARMH3, ARNT, ARNT2, ARNT2-AS3, ARNT2-DT, ARPC1A, ARPC1B, ARPC2, ARPC4, ARPC4-TTLL3,
ARPC5, ARPC5L, ARPP19, ARRB1, ARRDC2, ARSG, ART5, ARTN, ARV1, ASAH2B, ASB1, ASB2, ASB6, ASB9, ASCC1, ASCC2, ASCC3, ASF1A, ASGR1, ASH1L, ASH1L-AS1, ASH2L, ASL, ASNS, ASPDH,
ASPH, ASPHD2, ASPM, ASPSCR1, ASS1, ASXL1, ATAD1, ATAD2, ATAD2B, ATE1, ATF5, ATF7-NPFF, ATF7IP, ATG10, ATG101, ATG12, ATG13, ATG16L2, ATG2B, ATG4C, ATG4D, ATG5, ATG9B, ATIC, ATN1,
ATOX1, ATP11A, ATP13A3, ATP1A1-AS1, ATP1A2, ATP1A3, ATP1B1, ATP2A1-AS1, ATP2A2, ATP2A3, ATP2C2, ATP5F1A, ATP5F1B, ATP5F1D, ATP5IF1, ATP5MC1, ATP5MC2, ATP5MF, ATP5PB, ATP5PF, ATP6AP1, ATP6AP1-DT, ATP6V0A1, ATP6V0A2, ATP6V0C,
ATP6V1D, ATP6V1E2, ATP6V1FP1, ATP6V1G1, ATP6V1G1P5, ATP6V1G2, ATP6V1G2-DDX39B, ATP6V1H, ATP7B, ATP9B, ATPAF1, ATR, ATRN, ATRX, ATXN10, ATXN2, ATXN2L, ATXN3, ATXN7, ATXN7L3, ATXN7L3B, AURKB, AUTS2, AVPI1, AVPR1A,
AVPR2, AXDND1, AXL, AZGP1, AZGP1P2, AZIN2, AZU1, B2M, B3GALNT2, B3GALT4, B3GALT9, B3GAT1, B3GAT3, B3GNT3, B3GNT4, B3GNT8, B3GNT9, B4GALNT1, B4GALNT3, B4GALT2, B4GALT3, B4GALT4, B4GALT6, B4GALT7, B9D2,
BACC1, BACE2, BACH2, BAG2, BAG4, BAIAP2, BAIAP3, BARX1, BARX1-DT, BASP1, BATF3, BAX, BAZ1A-AS1, BAZ2A, BAZ2B, BBC3, BBIP1, BBLN, BBOF1, BBS2, BBS5, BBS7-DT, BBX, BCAM, BCAN,
BCAP31, BCAR1, BCAR3, BCAR4, BCAS2, BCAS3, BCAS4, BCAT2, BCKDHB, BCKDK, BCL2L11, BCL2L13, BCL2L14, BCL6B, BCL7B, BCL9L, BCORL1, BCS1L, BCYRN1, BDKRB2, BDP1, BEAN1, BEGAIN, BEND3, BEND6,
BEND7, BEST1, BEST2, BFSP1, BHLHA15, BHLHE40, BHLHE41, BICD1-AS1, BICDL2, BICRA, BIRC2, BIRC6, BISPR, BIVM, BLK, BLMH, BLOC1S3, BLTP2, BLTP3B, BLTP3B-DT, BLVRB, BMAL2, BMI1, BMP1, BMP4,
BMP7, BMPR1B, BMS1, BMS1P1, BMS1P4, BMS1P4-AGAP5, BNC2, BNIPL, BOC, BOLA1, BOLA3, BOLA3-DT, BORCS8, BPHL, BPTF, BRAP, BRAT1, BRCA1, BRCA2, BRD2, BRD3OS, BRD4, BRF1, BRF2, BRIX1,
BRME1, BRMS1, BRPF1, BRSK1, BRSK2, BRWD1, BSDC1, BSG, BST2, BTBD1, BTBD19, BTBD2, BTG1, BTG2, BTG2-DT, BTG4, BTK, BTNL12P, BTRC, BUB1, BUB1B, BUD31, BX255925.1, BX323046.1, BZW1,
BZW1-AS1, BZW2, C10orf67, C10orf88, C10orf88B, C10orf95-AS1, C11orf52, C11orf65, C11orf96, C12orf57, C12orf76, C14orf93, C15orf61, C15orf62, C16orf46, C16orf54, C17orf113, C17orf58, C17orf67, C17orf75, C18orf32, C19orf12, C19orf25, C19orf47, C19orf48P,
C19orf53, C19orf67, C19orf81, C1orf105, C1orf185, C1orf220, C1orf35, C1orf52, C1QA, C1QL1, C1QL2, C1QL3, C1QTNF1, C1QTNF6, C1R, C1RL, C1RL-AS1, C1S, C21orf58, C22orf15, C22orf23, C22orf31, C22orf39, C2CD5, C3,
C3orf18, C3orf38, C3orf80, C5AR1, C5orf15, C6orf120, C6orf136, C6orf141, C6orf163, C6orf62, C7orf25, C8orf34-AS1, C8orf44, C8orf88, C9, C9orf40, C9orf50, C9orf72, C9orf85, CA13, CA15P1, CA4, CA5A, CA5B, CABCOCO1,
CABIN1, CABLES1, CABLES2, CABP1, CABP1-DT, CACHD1, CACNA1A, CACNA2D4, CACNB1, CACNB3, CACNG6, CACTIN, CACUL1, CACYBP, CADM4, CALB1, CALB2, CALCOCO2, CALCR, CALHM2, CALM1, CALML4, CALR, CALR3, CALY,
CAMK1, CAMK1D, CAMK2B, CAMK2D, CAMK2G, CAMK2N1, CAMKK2, CAMLG, CAMP, CAMSAP2, CAMTA1, CAMTA2, CAND2, CANX, CAP2, CAPG, CAPN1, CAPN10, CAPN10-DT, CAPN12, CAPN2, CAPN8, CAPNS1, CAPRIN1, CAPRIN2,
CAPS, CAPS2, CAPZA1, CAPZA2, CARD10, CARD19, CARF, CARHSP1, CARHSP1-DT, CARMIL1, CARMIL2, CARNMT1, CARS2, CASC2, CASC3, CASKIN2, CASP10, CASP3, CASP8, CASP8AP2, CAST, CASTOR3P, CAT, CATSPERD, CATSPERG,
CAVIN1, CBFA2T2, CBFB, CBLB, CBLL1, CBLL1-AS1, CBR1, CBR3-AS1, CBX3, CBX3P2, CBX4, CBX5, CBX7, CC2D1B, CCAR1, CCAR2, CCDC102B, CCDC106, CCDC107, CCDC12, CCDC125, CCDC126, CCDC134, CCDC136, CCDC137,
CCDC142, CCDC144CP, CCDC146, CCDC149, CCDC159, CCDC162P, CCDC174, CCDC178, CCDC181, CCDC183, CCDC184, CCDC188, CCDC194, CCDC24, CCDC28B, CCDC3, CCDC32, CCDC33, CCDC34, CCDC40, CCDC47, CCDC51, CCDC57, CCDC59, CCDC6,
CCDC61, CCDC62, CCDC69, CCDC7, CCDC74A, CCDC74B, CCDC74BP1, CCDC77, CCDC85C, CCDC88A, CCDC88B, CCDC9, CCDC9B, CCL25, CCL26, CCN5, CCNA1, CCNB1, CCNC, CCND1, CCND2, CCND3, CCNDBP1, CCNE1, CCNE2,
CCNG1, CCNG2, CCNI, CCNJL, CCNL1, CCNL2, CCNO, CCNO-DT, CCNP, CCNQ, CCNT1, CCNT2, CCNY, CCNYL2, CCSAP, CCSER2, CCT2, CCT3, CCT4, CCT5, CCT6B, CCT6P1, CCT7, CCT8, CCZ1P1,
CD151, CD22, CD2AP, CD34, CD37, CD4, CD46, CD55, CD59, CD6, CD63, CD63-AS1, CD80, CD82, CD99L2, CDAN1, CDC123, CDC14A, CDC23, CDC25A, CDC25B, CDC25C, CDC27, CDC37L1, CDC37L1-DT,
CDC40, CDC42, CDC42BPA, CDC42EP1, CDC42EP3, CDC42EP4, CDC42EP5, CDC42SE1, CDC6, CDCA2, CDCA7, CDH1, CDH18, CDH23, CDH24, CDH3, CDHR3, CDHR4, CDIPT, CDIPTOSP, CDK1, CDK10, CDK12, CDK16, CDK17,
CDK2, CDK5, CDK5RAP1, CDK5RAP3, CDK7, CDK9, CDKN1A, CDKN1B, CDKN1C, CDKN2A, CDKN2B, CDKN2C, CDKN2D, CDKN3, CDNF, CDON, CDR2, CDR2L, CDS1, CDYL2, CEACAM16-AS1, CEACAM7, CEBPA, CEBPA-DT, CEBPG,
CEBPZOS, CECR2, CECR3, CELF1, CELF2, CELF3, CELF4, CELF5, CELSR1, CEMIP, CEMIP2, CENATAC, CENPBD1P, CENPE, CENPF, CENPL, CENPM, CENPP, CENPS, CENPS-CORT, CENPT, CENPV, CEP104, CEP120, CEP128,
CEP131, CEP152, CEP162, CEP192P1, CEP20, CEP295, CEP43, CEP55, CEP57, CEP68, CEP70, CEP72, CEP83, CEP85L, CEP89, CERCAM, CERKL, CETN1, CETN3, CETN3-AS1, CFAP126, CFAP276, CFAP298, CFAP298-TCP10L, CFAP36,
CFAP418-AS1, CFAP43, CFAP52, CFAP53, CFAP68, CFAP74, CFAP77, CFAP95-DT, CFAP96, CFAP97, CFAP99, CFB, CFL1, CFL1P1, CFLAR, CGGBP1, CGN, CH25H, CHADL, CHAF1B, CHAMP1, CHCHD1, CHCHD10, CHCHD2, CHCHD2P1,
CHCHD4, CHCHD6, CHD1, CHD3, CHD5, CHD7, CHD9, CHEK2, CHERP, CHFR, CHID1, CHILL1, CHIT1, CHKA, CHKB, CHKB-DT, CHML, CHMP1A, CHMP4A, CHN2, CHP1, CHP2, CHPF, CHRAC1, CHRM1-AS1,
CHRNA3, CHROMR, CHST12, CHST14, CHST15, CHST3, CHST8, CHST9, CHSY3, CHTF18, CHUK, CIAO2A, CIB2, CIBAR1, CIBAR2, CIDEC, CIITA, CILK1, CILP, CILP2, CIMIP2A, CIMIP6, CIRBP, CIRBP-AS1, CIROP,
CIRSR, CISD1, CIT, CITED1, CITED2, CIZ1, CKAP4, CKB, CKLF, CKMT2, CKMT2-AS1, CLASP1, CLASRP, CLCC1, CLCF1, CLCN3, CLCN6, CLDN11, CLDN14-AS1, CLDN3, CLDN4, CLDN5, CLDN7, CLIC2, CLIC4,
CLIP1, CLIP2, CLK1, CLK2, CLK3, CLMP, CLN3, CLN6, CLN8-AS1, CLP1, CLPSL2, CLPTM1, CLPX, CLSPN, CLSTN1, CLSTN3, CLTC, CLU, CLUH, CLUL1, CLYBL, CMBL, CMC1, CMIP, CMPK1,
CMTM3, CMTM8, CMTR2, CNFN, CNGA1, CNGB1, CNIH3, CNIH3-AS2, CNIH4, CNKSR1, CNKSR3, CNN1, CNN2, CNN3, CNNM1, CNNM2, CNNM4, CNOT1, CNOT11, CNOT12, CNOT3, CNOT6, CNOT7, CNOT8, CNPY1,
CNPY3, CNST, CNTN1, CNTN2, CNTRL, COA6, COA7, COASY, COBLL1, COCH, COG3, COG7, COIL, COL14A1, COL19A1, COL1A1, COL21A1, COL24A1, COL26A1, COL2A1, COL5A1, COL6A4P1, COL9A2, COL9A3, COLEC12,
COLGALT2, COMMD4, COMMD6, COMMD7, COMT, COP1, COPG1, COPS3, COPS5, COPS6, COPS7B, COQ10A, COQ3, COQ5, COQ6, COQ7, COQ7-DT, COQ8A, COQ8B, CORO1A, CORO1B, CORO2A, CORO6, CORO7, COSMOC,
COX10, COX11, COX14, COX19, COX4I2, COX5B, COX6B1, COX6CP7, COX7A1, COXFA4L3, CPAMD8, CPD, CPE, CPEB1, CPEB1-AS1, CPEB2, CPEB4, CPED1, CPLANE1, CPM, CPN1, CPNE1, CPNE2, CPNE3, CPNE8,
CPPED1, CPS1, CPSF4, CPSF6, CPT1C, CPT2, CPTP, CR2, CR936218.2, CRACD, CRACR2A, CRACR2B, CRADD, CRAMP1, CRAT, CRCP, CREB1, CREB3, CREB5, CREBL2, CREBZF, CREG2, CREM, CRHR2, CRIP3,
CRISPLD1, CRISPLD2, CRK, CRKL, CRLF3, CROCC2, CROCCP2, CROCCP3, CRTAP, CRTC2, CRTC3, CRX, CRY1, CRYBG2, CRYZL1, CSAD, CSF3R, CSK, CSNK1A1, CSNK1D, CSNK1E, CSNK2B, CSPP1, CSRNP2, CSRNP3,
CSRP2, CST3, CSTF3, CSTF3-DT, CT62, CT75, CTBP2, CTC1, CTDP1, CTDSP2, CTDSPL2, CTNNA1, CTNNA1-AS1, CTNNAL1, CTNNBIP1, CTNND2, CTPS1, CTRB1, CTSA, CTSD, CTSO, CTSS, CTSV, CTTN, CTTNBP2,
CTXND2, CUEDC1, CUL2, CUL3, CUL4B, CUL5, CUL7, CUL9, CWC25, CWC27, CWF19L1, CWF19L2, CXCL6, CXorf58, CXXC4, CXXC5, CYB561, CYB561D1, CYB5B, CYB5D2, CYB5R3, CYBA, CYBC1, CYFIP1, CYFIP2,
CYP17A1, CYP1A1, CYP1B1, CYP20A1, CYP27B1, CYP27C1, CYP2U1-AS1, CYP39A1, CYP4V2, CYP51A1, CYP8B1, CYREN, CYRIB, CYSRT1, CYSTM1, CYTH1, CYTH2, CYTH3, CYTIP, CZIB, CZIB-DT, DAB2, DAB2IP, DAD1, DAG1,
DAGLB, DALRD3, DAND5, DAP-DT, DAP3, DAPK2, DAPK3, DARS1, DARS1-AS1, DARS2, DAXX, DAZAP1, DBF4, DBF4B, DBN1, DBNDD1, DBNL, DBP, DCAF1, DCAF13, DCAF15, DCAF16, DCAF17, DCAF5, DCAKD,
DCDC2, DCHS2, DCLK1, DCLK2, DCLRE1A, DCLRE1B, DCP2, DCTN2, DCTN5, DCTN6, DCUN1D1, DCUN1D2, DCUN1D3, DDA1, DDB1, DDB2, DDHD1, DDHD2, DDIAS, DDIT3, DDOST, DDR1, DDX17, DDX18, DDX19A,
DDX19A-DT, DDX19B, DDX20, DDX21, DDX23, DDX24, DDX25, DDX28, DDX39A, DDX39B, DDX3P2, DDX3X, DDX42, DDX46, DDX50, DDX52, DDX54, DDX55, DDX59-AS1, DDX60L, DECR1, DECR2, DEF8, DEFB1, DENND1A,
DENND1B, DENND1C, DENND2A, DENND2C, DENND4A, DENND4B, DENND4C, DENND5A, DENND5B, DENND5B-AS1, DEPDC1, DEPDC4, DEPDC5, DERL2, DESI2, DET1, DFFA, DFFB, DGCR6L, DGKA, DGKQ, DGLUCY, DHDDS, DHFR, DHFR2,
DHODH, DHPS, DHRS11, DHRS13, DHRS3, DHRS4-AS1, DHRS7B, DHTKD1, DHX30, DHX32, DHX33, DHX34, DHX38, DIABLO, DICER1, DICER1-AS1, DIDO1, DIP2A-IT1, DIPK1A, DIPK1B, DIRAS1, DIS3L, DIS3L-AS1, DIS3L2, DISC1,
DISP3, DKK3, DKKL1, DLC1, DLD, DLEU2, DLG1, DLG2, DLG4, DLGAP1, DLGAP4, DLGAP5, DLX2-DT, DLX3, DMAC2, DMAC2L, DMAP1, DMC1, DMGDH, DMKN, DMPK, DMTN, DNAAF10, DNAAF19, DNAAF3,
DNAAF8, DNAH8, DNAI1, DNAI4, DNAI7, DNAJA1, DNAJA3, DNAJB1, DNAJB2, DNAJB4, DNAJB6, DNAJB9, DNAJC11, DNAJC13, DNAJC18, DNAJC19, DNAJC2, DNAJC27, DNAJC27-AS1, DNAJC28, DNAJC30, DNAJC5B, DNAJC6, DNAJC7, DNAJC8,
DNAJC9, DNASE1, DNM1, DNM1L, DNM2, DNM3, DNMBP-AS1, DNMT1, DNMT3A, DNTTIP1, DOC2A, DOCK10, DOCK2, DOCK6, DOCK7, DOCK7-DT, DOCK8-AS1, DOCK9, DOHH, DOK1, DOK4, DOLK, DONSON, DOP1A, DOP1B,
DORIP1, DPEP1, DPF1, DPF2, DPH2, DPH3, DPH7, DPM2, DPM3, DPP3, DPP8, DPP9, DPY19L1, DPY19L2, DPY19L2P2, DPY19L3, DPY19L4, DPYSL2, DPYSL3, DRAM1, DRC2, DRC3, DRC4, DRC8, DRD4,
DRG1, DRG2, DROSHA, DSCR4, DSCR8, DSE, DSN1, DSP, DST, DSTN, DSTYK, DTNB, DTWD1, DTWD2, DTX2, DTYMK, DUS2, DUS3L, DUSP1, DUSP10, DUSP12, DUSP14, DUSP16, DUSP18, DUSP22,
DUSP4, DUSP6, DXO, DYM, DYNC1H1, DYNC2I2, DYNLRB1, DYNLRB2, DYNLT1, DYNLT3, DYNLT4, DYRK1A, DYRK1B, DYRK2, DYRK4, DZANK1, DZIP1L, E2F4, E2F6, EARS2, EBI3, EBLN3P, ECD, ECE1, ECH1,
ECHDC1, ECHDC2, ECI1, ECI1-AS1, ECSIT, EDC3, EDC4, EEF1A1, EEF1AKMT3, EEF1B2, EEF1D, EEF1G, EEIG2, EEPD1, EFCAB11, EFCAB7, EFHB, EFHD1, EFNA3, EFNB3, EFTUD2, EGFLAM, EGLN2, EGLN3, EHD2,
EHHADH, EHMT1, EHMT2, EID2B, EIF1AX, EIF1P5, EIF2A, EIF2B1, EIF2B4, EIF2D, EIF2S1, EIF2S2, EIF2S3, EIF3B, EIF3E, EIF3F, EIF3KP1, EIF3L, EIF3M, EIF4A1, EIF4A3, EIF4ENIF1, EIF4G1, EIF4G3, EIF5,
EIF5A, EIF6, EIPR1, ELAC2, ELAPOR1, ELAVL1, ELAVL2, ELAVL3, ELF1, ELF2, ELF3, ELK4, ELL2, ELL3, ELMO2, ELMOD3, ELN-AS1, ELOC, ELOF1, ELOVL4, ELOVL7, ELP1, EMB, EMBP1, EMC1,
EMC10, EMC3, EMC6, EME2, EMG1, EMG1-1, EMILIN2, EML2, EML5, EMP3, EMSY, EMSY-DT, ENC1, ENDOD1, ENHO, ENKD1, ENKUR, ENO2, ENOPH1, ENOSF1, ENPP3, ENSG00000004866, ENSG00000105694, ENSG00000105889, ENSG00000111671,
ENSG00000111850, ENSG00000120341, ENSG00000120709, ENSG00000124593, ENSG00000133961, ENSG00000141979, ENSG00000142539, ENSG00000151327, ENSG00000152926, ENSG00000154874, ENSG00000156273, ENSG00000158169, ENSG00000158747, ENSG00000159216, ENSG00000159247, ENSG00000164616, ENSG00000169084, ENSG00000170919, ENSG00000176124, ENSG00000176222, ENSG00000176933, ENSG00000177337, ENSG00000180071, ENSG00000180385, ENSG00000181135,
ENSG00000182109, ENSG00000182257, ENSG00000182621, ENSG00000183308, ENSG00000184414, ENSG00000185031, ENSG00000186184, ENSG00000186301, ENSG00000188185, ENSG00000188280, ENSG00000188365, ENSG00000196114, ENSG00000196390, ENSG00000196605, ENSG00000196741, ENSG00000196826, ENSG00000197182, ENSG00000197445, ENSG00000197912, ENSG00000197943, ENSG00000198948, ENSG00000201458, ENSG00000201581, ENSG00000203362, ENSG00000203363,
ENSG00000203761, ENSG00000203804, ENSG00000204060, ENSG00000204685, ENSG00000204860, ENSG00000205622, ENSG00000205794, ENSG00000206090, ENSG00000206417, ENSG00000212051, ENSG00000212371, ENSG00000213026, ENSG00000213160, ENSG00000213297, ENSG00000213525, ENSG00000213579, ENSG00000214298, ENSG00000214439, ENSG00000214646, ENSG00000214796, ENSG00000214812, ENSG00000214875, ENSG00000214999, ENSG00000215006, ENSG00000215447,
ENSG00000215464, ENSG00000215785, ENSG00000215790, ENSG00000215838, ENSG00000215905, ENSG00000216753, ENSG00000216775, ENSG00000217004, ENSG00000217488, ENSG00000217653, ENSG00000217801, ENSG00000217897, ENSG00000218073, ENSG00000218173, ENSG00000218902, ENSG00000219222, ENSG00000219274, ENSG00000219565, ENSG00000219608, ENSG00000220125, ENSG00000220378, ENSG00000220739, ENSG00000221857, ENSG00000222496, ENSG00000223396,
ENSG00000223433, ENSG00000223436, ENSG00000223475, ENSG00000223478, ENSG00000223503, ENSG00000223508, ENSG00000223546, ENSG00000223653, ENSG00000223669, ENSG00000223716, ENSG00000223734, ENSG00000223768, ENSG00000223797, ENSG00000223813, ENSG00000223908, ENSG00000223946, ENSG00000224040, ENSG00000224087, ENSG00000224093, ENSG00000224100, ENSG00000224134, ENSG00000224157, ENSG00000224273, ENSG00000224302, ENSG00000224311,
ENSG00000224441, ENSG00000224566, ENSG00000224662, ENSG00000224834, ENSG00000224906, ENSG00000225173, ENSG00000225496, ENSG00000225807, ENSG00000225850, ENSG00000225969, ENSG00000225975, ENSG00000226054, ENSG00000226148, ENSG00000226239, ENSG00000226261, ENSG00000226314, ENSG00000226330, ENSG00000226386, ENSG00000226435, ENSG00000226803, ENSG00000226840, ENSG00000226864, ENSG00000226944, ENSG00000226976, ENSG00000227036,
ENSG00000227141, ENSG00000227224, ENSG00000227416, ENSG00000227959, ENSG00000228144, ENSG00000228174, ENSG00000228201, ENSG00000228242, ENSG00000228265, ENSG00000228285, ENSG00000228323, ENSG00000228330, ENSG00000228340, ENSG00000228393, ENSG00000228477, ENSG00000228620, ENSG00000228624, ENSG00000228782, ENSG00000228801, ENSG00000228814, ENSG00000228839, ENSG00000229010, ENSG00000229226, ENSG00000229390, ENSG00000229473,
ENSG00000229497, ENSG00000229532, ENSG00000229559, ENSG00000229666, ENSG00000229672, ENSG00000229738, ENSG00000229831, ENSG00000229862, ENSG00000230021, ENSG00000230026, ENSG00000230084, ENSG00000230124, ENSG00000230183, ENSG00000230415, ENSG00000230555, ENSG00000230703, ENSG00000230739, ENSG00000230832, ENSG00000230866, ENSG00000231079, ENSG00000231084, ENSG00000231113, ENSG00000231188, ENSG00000231234, ENSG00000231395,
ENSG00000231471, ENSG00000231503, ENSG00000231793, ENSG00000231802, ENSG00000231907, ENSG00000232046, ENSG00000232065, ENSG00000232202, ENSG00000232273, ENSG00000232352, ENSG00000232412, ENSG00000232480, ENSG00000232518, ENSG00000232633, ENSG00000232725, ENSG00000232739, ENSG00000232768, ENSG00000232789, ENSG00000232879, ENSG00000232912, ENSG00000233058, ENSG00000233246, ENSG00000233297, ENSG00000233590, ENSG00000233705,
ENSG00000233806, ENSG00000233821, ENSG00000233836, ENSG00000233937, ENSG00000233943, ENSG00000233998, ENSG00000234062, ENSG00000234076, ENSG00000234174, ENSG00000234175, ENSG00000234350, ENSG00000234379, ENSG00000234509, ENSG00000234571, ENSG00000234685, ENSG00000234690, ENSG00000234699, ENSG00000234705, ENSG00000234789, ENSG00000234911, ENSG00000234937, ENSG00000235010, ENSG00000235015, ENSG00000235042, ENSG00000235052,
ENSG00000235214, ENSG00000235237, ENSG00000235415, ENSG00000235501, ENSG00000235586, ENSG00000235785, ENSG00000236008, ENSG00000236017, ENSG00000236255, ENSG00000236394, ENSG00000236519, ENSG00000236535, ENSG00000236643, ENSG00000236648, ENSG00000236677, ENSG00000236710, ENSG00000236773, ENSG00000236858, ENSG00000236894, ENSG00000236953, ENSG00000237004, ENSG00000237126, ENSG00000237263, ENSG00000237298, ENSG00000237329,
ENSG00000237436, ENSG00000237456, ENSG00000237601, ENSG00000237685, ENSG00000237753, ENSG00000237882, ENSG00000237945, ENSG00000237980, ENSG00000238045, ENSG00000238141, ENSG00000238287, ENSG00000239207, ENSG00000239218, ENSG00000239465, ENSG00000239911, ENSG00000239969, ENSG00000240050, ENSG00000240328, ENSG00000240338, ENSG00000240429, ENSG00000240490, ENSG00000240777, ENSG00000241057, ENSG00000241112, ENSG00000241255,
ENSG00000241464, ENSG00000241810, ENSG00000241990, ENSG00000242162, ENSG00000242176, ENSG00000242390, ENSG00000242536, ENSG00000243024, ENSG00000243352, ENSG00000243479, ENSG00000243864, ENSG00000244036, ENSG00000244300, ENSG00000244559, ENSG00000244649, ENSG00000245112, ENSG00000245526, ENSG00000245552, ENSG00000245694, ENSG00000245750, ENSG00000245904, ENSG00000245910, ENSG00000246334, ENSG00000246560, ENSG00000247317,
ENSG00000248015, ENSG00000248092, ENSG00000248101, ENSG00000248121, ENSG00000248161, ENSG00000248235, ENSG00000248275, ENSG00000248409, ENSG00000248585, ENSG00000248668, ENSG00000248903, ENSG00000248949, ENSG00000249112, ENSG00000249140, ENSG00000249302, ENSG00000249423, ENSG00000249519, ENSG00000249673, ENSG00000249738, ENSG00000249740, ENSG00000249846, ENSG00000249947, ENSG00000249996, ENSG00000250061, ENSG00000250159,
ENSG00000250182, ENSG00000250222, ENSG00000250299, ENSG00000250354, ENSG00000250519, ENSG00000250564, ENSG00000250602, ENSG00000250634, ENSG00000250644, ENSG00000250654, ENSG00000251508, ENSG00000251569, ENSG00000252045, ENSG00000252139, ENSG00000252408, ENSG00000252824, ENSG00000253234, ENSG00000253346, ENSG00000253390, ENSG00000253477, ENSG00000253480, ENSG00000253567, ENSG00000253582, ENSG00000253606, ENSG00000253760,
ENSG00000253893, ENSG00000254027, ENSG00000254061, ENSG00000254197, ENSG00000254271, ENSG00000254333, ENSG00000254348, ENSG00000254363, ENSG00000254424, ENSG00000254427, ENSG00000254536, ENSG00000254537, ENSG00000254635, ENSG00000254680, ENSG00000254708, ENSG00000254732, ENSG00000254871, ENSG00000254915, ENSG00000254929, ENSG00000255045, ENSG00000255121, ENSG00000255136, ENSG00000255145, ENSG00000255159, ENSG00000255200
